# Appendicitis

Organism: Homo sapiens
Source: Harmonizome dataset DisGeNET Gene-Disease Associations
Set type: disease
Association: gene-disease associations curated from genetic association studies
Measurement: genetic association by data aggregation from genome-wide association and other genetic association studies

A gastrointestinal system infectious disease that involves inflammation and infection of the appendix caused by the blockage of the lumen with a small, hard piece of stool, a foreign body or worms. Mucus backs up in the appendiceal lumen, causing bacteria that live inside the appendix to multiply. The infection has_symptom pain, in the upper abdomen initially and later in the lower abdomen, has_symptom nausea, has_symptom vomiting and has_symptom fever. (Human Disease Ontology, DOID_8337)

Genes (81):
- ACAD8 (acyl-CoA dehydrogenase family member 8)
- ACCS (1-aminocyclopropane-1-carboxylate synthase homolog (inactive))
- ACR (acrosin)
- ACSS2 (acyl-CoA synthetase short chain family member 2)
- ADM (adrenomedullin)
- ALB (albumin)
- AQP1 (aquaporin 1 (Colton blood group))
- AVP (arginine vasopressin)
- CALCA (calcitonin related polypeptide alpha)
- CCL22 (C-C motif chemokine ligand 22)
- CCL3 (C-C motif chemokine ligand 3)
- CD14 (CD14 molecule)
- CDS1 (CDP-diacylglycerol synthase 1)
- CRP (C-reactive protein)
- CSF3 (colony stimulating factor 3)
- CTLA4 (cytotoxic T-lymphocyte associated protein 4)
- CTSB (cathepsin B)
- CXCL10 (C-X-C motif chemokine ligand 10)
- CXCL8 (C-X-C motif chemokine ligand 8)
- CXCL9 (C-X-C motif chemokine ligand 9)
- DEFB1 (defensin beta 1)
- DEFB103A (defensin beta 103A)
- DEFB103B (defensin beta 103B)
- DEFB4A (defensin beta 4A)
- DEFB4B (defensin beta 4B)
- DMBT1 (deleted in malignant brain tumors 1)
- EDN1 (endothelin 1)
- ELK3 (ETS transcription factor ELK3)
- EPHB1 (EPH receptor B1)
- FLNB (filamin B)
- HAMP (hepcidin antimicrobial peptide)
- HMGB1 (high mobility group box 1)
- IFNG (interferon gamma)
- IL10 (interleukin 10)
- IL13 (interleukin 13)
- IL17A (interleukin 17A)
- IL2 (interleukin 2)
- IL3 (interleukin 3)
- IL4 (interleukin 4)
- IL5 (interleukin 5)
- IL6 (interleukin 6)
- IL6R (interleukin 6 receptor)
- IL9 (interleukin 9)
- INSRR (insulin receptor related receptor)
- LCN2 (lipocalin 2)
- LEPR (leptin receptor)
- LRG1 (leucine rich alpha-2-glycoprotein 1)
- MAGED2 (MAGE family member D2)
- MEFV (MEFV innate immunity regulator, pyrin)
- MPO (myeloperoxidase)
- MTA1 (metastasis associated 1)
- MUSTN1 (musculoskeletal, embryonic nuclear protein 1)
- MYD88 (MYD88 innate immune signal transduction adaptor)
- MYH9 (myosin heavy chain 9)
- NAGLU (N-acetyl-alpha-glucosaminidase)
- NBAS (NBAS subunit of NRZ tethering complex)
- NHS (NHS actin remodeling regulator)
- NOD2 (nucleotide binding oligomerization domain containing 2)
- NXF1 (nuclear RNA export factor 1)
- PCYT1A (phosphate cytidylyltransferase 1A, choline)
- PITX2 (paired like homeodomain 2)
- PLA2G15 (phospholipase A2 group XV)
- PLAU (plasminogen activator, urokinase)
- PLG (plasminogen)
- PTX3 (pentraxin 3)
- RUNX3 (RUNX family transcription factor 3)
- SAA1 (serum amyloid A1)
- SAA2 (serum amyloid A2)
- SCN7A (sodium voltage-gated channel alpha subunit 7)
- SEC14L2 (SEC14 like lipid binding 2)
- SELPLG (selectin P ligand)
- SERPINE1 (serpin family E member 1)
- SLC6A2 (solute carrier family 6 member 2)
- SMUG1 (single-strand-selective monofunctional uracil-DNA glycosylase 1)
- SOD1 (superoxide dismutase 1)
- TFE3 (transcription factor binding to IGHM enhancer 3)
- TLR4 (toll like receptor 4)
- TNF (tumor necrosis factor)
- UCHL1 (ubiquitin C-terminal hydrolase L1)
- UROD (uroporphyrinogen decarboxylase)
- USO1 (USO1 vesicle transport factor)

Link: https://www.disgenet.org/browser/0/1/0/C0003615
